Organism: Homo sapiens
Source: Harmonizome dataset DrugBank Drug Targets
Set type: drug
Association: protein-drug associations by manual literature curation
Measurement: association by literature curation

Genes (7):
CHRNA9, SLC22A1, SLC22A2, SLC22A3, SLC22A4, SLC22A5, SLC22A8

Gene set: Tetraethylammonium
A quaternary ammonium ion that has formula C8H20N. (Chemical Entities of Biological Interest Ontology, CHEBI_44296)
Link: http://www.drugbank.ca/drugs/DB08837
